# nevoid basal cell carcinoma syndrome

Organism: Homo sapiens
Source: GenCC gene-disease validity submissions

Genes (3):
- PTCH1 (patched 1): definitive (autosomal dominant, ClinGen) PMID:8658145 PMID:8681379; strong (autosomal dominant, Genomics England PanelApp); strong (autosomal dominant, Labcorp Genetics (formerly Invitae)) PMID:1347096 PMID:8352281; supportive (autosomal dominant, Orphanet) PMID:19032739 PMID:20301330
- PTCH2 (patched 2): limited (autosomal dominant, ClinGen) PMID:8681379 PMID:16914743; moderate (autosomal dominant, Genomics England PanelApp); limited (unknown, Labcorp Genetics (formerly Invitae)) PMID:18285427 PMID:23479190; supportive (autosomal dominant, Orphanet) PMID:18285427 PMID:23479190
- SUFU (SUFU negative regulator of hedgehog signaling): strong (autosomal dominant, Genomics England PanelApp); definitive (autosomal dominant, Illumina) PMID:12068298 PMID:16459298; supportive (autosomal dominant, Orphanet) PMID:19533801 PMID:22829011

Identifier: MONDO:0007187
